MP_ABNORMAL_CIRCULATING_CYSTEINE_LEVEL
Mus musculus, MSigDB 2026.2.Mm, Mammalian Phenotype Ontology

anomaly in the amount per unit of blood of cysteine, a sulfur-containing amino acid that is propanoic acid with an amino group at position 2 and a sulfanyl group at position 3

Exact source: MP:0030624

Members (7):
- Cdo1 (cysteine dioxygenase 1, cytosolic)
- Cth (cystathionine gamma lyase)
- Gclm (glutamate-cysteine ligase, modifier subunit)
- Ggt1 (gamma-glutamyltransferase 1)
- Shmt1 (serine hydroxymethyltransferase 1 (soluble))
- Slc38a3 (solute carrier family 38, member 3)
- Slc7a11 (solute carrier family 7 (cationic amino acid transporter, y+ system), member 11)
